Organism: Homo sapiens
Source: miEAA, NPInter mature

microRNAs (2):
hsa-miR-125a-3p, hsa-miR-204-3p

microRNA set: WNK3
